# abnormal urethra urothelium morphology

Organism: Mus musculus
Source: Mouse Genome Informatics, Mammalian Phenotype annotations of single-gene genotypes

any structural anomaly of the epithelial lining of the luminal space of the urethra

Genes whose perturbation gives this phenotype (2):
- Gata5 (GATA binding protein 5): Gata5<tm1Eno>/Gata5<tm1Eno> PMID:10866681
- Olah (oleoyl-ACP hydrolase): Olah<em1Kedk>/Olah<em1Kedk> PMID:39137778

Identifier: MP:0011485
Parent terms: is a abnormal urethra morphology; is a abnormal urothelium morphology
